ZBTB16 (zinc finger and BTB domain containing 16)
Homo sapiens, ChEA3 tissue library, osteoblast

Content: genes co-expressed with the factor in samples of this tissue

Co-expressed genes (299):
POM121L3P, CEBPD, FBLN1, ACSS1, MAOA, CFD, CLDN7, EDNRB, RGCC, SVEP1, PIK3R1, PTK2B, GRIA1, ADM, DPT, ACVRL1, ITPKC, ADAM33, SLC26A6, TMT1A, SYPL2, MARCHF10, AVIL, IRS2, ISL2,
CFAP126, PISD, TLE1, ADH1A, SOD3, POM121L1P, CSF1, CYP7B1, ROM1, KLF15, ADH1B, PPARG, RIPOR3, POM121L7P, RASL11A, GPX3, CEBPB, EPHB6, PDK4, DAB1, AC114755.3, DKK1, WEE1, OSR2, BRINP2,
GLUL, POM121L9P, ZNF519P3, SOD2, ALDH1A1, SIX5, C1R, CRABP1, BHLHE22, LMTK3, PLEKHA6, IRAK3, CHRDL1, C3, AC234582.2, NYNRIN, APCDD1, SIM1, ADGRA2, S1PR3, MASP1, APOD, PNMA8B, HEXD, SRRM3,
OBSL1, STOM, SNCAIP, CIMAP1B, HOXD11, OAF, PRSS59P, REXO1L2P, TTTY25P, FBLN2, CACNB2, OR7E4P, FAM167B, RASL11B, SRPX, RP11-78F17.3, SAA2-SAA4, TWIST2, CLIC6, CCDC102A, NR1H3, TCIM, SORBS1, JAK3, CYB5A,
PRIMA1, SAA1, IFITM2, ADCY3, SOCS1, RGMA, MYLKP1, SLC39A8, SECTM1, GPRC5B, GBGT1, CD7, RAB3D, YPEL4, LINC02572, CHKB-CPT1B, CCDC69, YPEL3, C1QTNF1, F10, PER1, ADGRD1, OTULINL, BCRP1, TBKBP1,
CST3, CLU, LDB1, RARRES1, OR7D4, TRANK1, TNFAIP2, FOXF1, SERPING1, HSD11B1, C1RL, TNFSF13B, CD79B, DAPK2, EEPD1, C1QTNF7, ADRA1B, FOXF2, STRA6, SLC10A6, SAA2, METTL25B, TBX4, ANO4, SFRP1,
ZFP36, CDIPT, GLDN, LPIN3, NFIA, GDPD5, KRT8P48, FBLN5, OBSCN, GRAMD1A, MEIS1, STAT5B, PTCH1, ARID3A, PDZK1IP1, HOXA11, CILP, EVA1C, CNNM1, FAM107A, UCN, FAXDC2, OPRL1, ASTN1, RP11-15E1.6,
CYP19A1, SALL1, GJD3, HOXD10, RPL36A-HNRNPH2, THRA, XPC, GALNT15, TYMP, PKD1L2, CAPN3, TMEM35B, S1PR2, RP13-88F20.1, FMO4, OLFM4, TWIST1, ACBD4, PRR5, IL1R1, PLCD3, GRK5, SHOX2, BMF, OR13C2,
POU2AF3, RASL12, ELF3, C1S, ATXN7L2, CAT, PLXNC1, GPR153, PLB1, TNIP2, SCN1A, CHST7, MAML3, ATP8B4, SHC3, PCED1A, TNFSF12, HCG4P11, TBX5, AADACL4, CHST2, TMEM79, MBL1P, TDRD10, WNT2,
CLDN23, HR, CSDC2, RGL3, MAP3K12, GGT5, MAB21L1, RBMS1P1, IL6R, BMP4, PGS1, COL7A1, AGTRAP, CP, SLC22A17, IL10RB, SERINC2, CYP27A1, RP11-589F5.4, TMEM98, ARHGEF25, MBL3P, KRT38, IFITM3, EIF4A2P3,
CD1D, KCNIP2, FRAS1, PLEKHH3, SLC2A10, SBNO2, KCNIP3, GAA, HCG4P3, COL27A1, PTPRU, FAM20A, ARAP1, HLA-H, TNFSF14, MTMR9LP, ARMC12, ZNF497, C15orf61, RSPO1, RP11-44N12.4, CASP1, ADHFE1, CBX7, CHRM2,
GYPC, SLC40A1, CRTC1, RP11-111F16.2, C4B, LY75-CD302, IL15RA, POR, RP11-396M11.1, CBLN3, PGM5, AC008132.13, KCNQ3, SPRY1, ZFP36L2, FTH1P21, BCL6, STK11, SLC9A9, SMPDL3A, EIF4BP2, CLUHP1, CTD-2230M5.3, DEFB129
